Disease: autosomal dominant intellectual developmental disorder 41
Species: Drosophila melanogaster
Database: Alliance of Genome Resources disease annotations
Description: An autosomal dominant intellectual developmental disorder that has material basis in an autosomal dominant mutation of the TBL1XR1 gene on chromosome 3q26.32.
Identifier: DOID:0070071
Synonyms: autosomal dominant mental retardation 41; autosomal dominant non-syndromic intellectual disability 41; INTELLECTUAL DISABILITY, AUTOSOMAL DOMINANT 41; MRD41
Parent terms: is a autosomal dominant intellectual developmental disorder
Evidence codes: IEA electronic annotation

Associated genes (1):
- ebi (ebi): implicated via orthology, IEA based on TBL1XR1 (Hsa)
